Organism: Homo sapiens
Source: Harmonizome dataset CTD Gene-Chemical Interactions
Set type: chemical
Association: gene-chemical associations by manual literature curation
Measurement: association by literature curation

Genes (17):
- CASP3 (caspase 3)
- MPO (myeloperoxidase)
- BCL2 (BCL2 apoptosis regulator)
- PPARA (peroxisome proliferator activated receptor alpha)
- PCNA (proliferating cell nuclear antigen)
- IGF2 (insulin like growth factor 2)
- IFNG (interferon gamma)
- JUN (Jun proto-oncogene, AP-1 transcription factor subunit)
- DFFB (DNA fragmentation factor subunit beta)
- TNF (tumor necrosis factor)
- IL6 (interleukin 6)
- TCIRG1 (T cell immune regulator 1, ATPase H+ transporting V0 subunit a3)
- MYC (MYC proto-oncogene, bHLH transcription factor)
- GSTZ1 (glutathione S-transferase zeta 1)
- SLC2A1 (solute carrier family 2 member 1)
- IL10 (interleukin 10)
- SLC16A1 (solute carrier family 16 member 1)

Set: Dichloroacetic Acid
An organochlorine compound comprising acetic acid carrying two chloro substituents at the 2-position. It occurs in nature in seaweed, Asparagopsis taxiformis. (Chemical Entities of Biological Interest Ontology, CHEBI_36386)
Link: http://ctdbase.org/detail.go?type=chem&acc=D003999
